Organism: Homo sapiens
Source: miEAA, miRTarBase mature

microRNAs (39):
hsa-miR-10a-5p hsa-miR-10b-5p hsa-miR-3190-5p hsa-miR-339-5p hsa-miR-34a-3p hsa-miR-3613-3p hsa-miR-3672 hsa-miR-3926 hsa-miR-4252 hsa-miR-4267 hsa-miR-4271 hsa-miR-4421 hsa-miR-4432 hsa-miR-4486 hsa-miR-451b hsa-miR-4649-5p hsa-miR-4684-5p hsa-miR-4696 hsa-miR-4786-5p hsa-miR-4793-3p hsa-miR-508-5p hsa-miR-548c-3p hsa-miR-548s hsa-miR-5583-3p hsa-miR-5699-3p
hsa-miR-593-3p hsa-miR-6512-3p hsa-miR-661 hsa-miR-6720-5p hsa-miR-6729-5p hsa-miR-6732-3p hsa-miR-6818-3p hsa-miR-6849-3p hsa-miR-6864-3p hsa-miR-6895-3p hsa-miR-766-3p hsa-miR-769-5p hsa-miR-7703 hsa-miR-939-3p

microRNA set: APOC3
